Organism: Sus scrofa
Source: miEAA, miRBase Seed family mature

microRNAs (2):
- ssc-miR-146a-3p
- ssc-miR-9843-3p

microRNA set: CUGUGAA
